microRNA set: peripheral B cell tolerance induction (GO:0002451)
Species: Homo sapiens
Database: miEAA, GO Annotations indirect mature

microRNAs (5):
- hsa-miR-152-5p
- hsa-miR-628-5p
- hsa-miR-152-3p
- hsa-miR-148b-3p
- hsa-miR-148a-3p
